Kinase: SRPK2 (SRSF protein kinase 2)
Species: Homo sapiens
Database: KEA3, BioGRID 2021 library
Content: binding partners from BioGRID

Interacting proteins (480):
AURKA, LBR, PTPN22, CEP170, MAP1S, SRPK2, XRCC5, MAB21L2, LRRN4CL, CDC42EP4, SRSF7, YPEL3, GXYLT2, PYHIN1, ALDOA, CCDC28A, ARFGEF3, NTRK1, YBX3, LUZP4, MAGOH, ESR2, PHLDB1, POLDIP3, SLTM,
PLEKHA5, KHDRBS1, VIRMA, ERBB3, PSMD13, POLB, SLAIN2, YBX1, SGPL1, RPL41, ADPRH, TRIM25, NTHL1, HTATSF1, NSG1, CPSF7, ACIN1, TNIP2, HNRNPA1, LUC7L3, YTHDC1, CLCNKA, CLK1, SRI, VAV2,
GABARAP, GABARAPL1, PRKAA1, PRRC2C, DDX39A, THRAP3, F5, MYCBP2, RBM39, MAGEB1, ADGRG5, FMNL1, MDC1, CBLN4, TLE4, FXR2, TJP2, CLU, MATR3, GRSF1, ENSA, MAPT, MAP7, UBD, HERC3,
SNRNP70, FCHO1, YPEL2, BCLAF1, PRRC2B, CLK2, HOXB6, DDX21, SNRPB, TOP1, SRSF6, LMO7, DRG1, ZC3H18, SCAF1, SNRPC, NOLC1, LMNB1, JMJD1C, GNGT2, NXT2, NELFE, RRP1, SON, CSAG1,
CHEK2, BAZ1A, CAMSAP1, TRA2A, ERN1, ERC1, PRR20A, PRPF38A, DOCK3, SNRNP27, HIRIP3, EIF4A3, RBM8A, CASK, SLC17A6, CTNNBL1, FOXK2, APOBEC3C, RPL34, HIVEP1, ZNF616, NUCLEOLIN, NUP50, AMER1, CUL3,
MDK, NOP53, HNRNPH2, APP, HMGN3, NKAP, DNAH9, FAM76B, MAPKAPK5, SRC, AP1M1, DRAP1, RIT2, PCF11, PDE7B, C16orf78, MAPKAPK3, OCEL1, PRPF38B, EIF4G1, CLASP1, NCBP3, SNIP1, ZNF592, GSK3A,
MZT2B, EPB41L4A, TMSB10, SREK1, CLDN19, CPSF6, FOXL2, GSE1, FGFR3, RBMX, RTF1, CADPS2, RPL37, ACTB, SLFN5, ESR1, ALMS1, DDX3X, BMI1, UBR4, LUC7L2, SUPT16H, NCK2, RPL13, ARRB2,
CCDC88B, RPLP2, ZDHHC5, TOGARAM1, SNRNP35, IFIT5, DNAJC8, U2AF1, CRTC1, PABPC1, U2AF2, SDK2, MAP2K3, EPS8L3, CDK13, RPS26, PRPF8, SELENOS, TNFRSF10C, CLASP2, ZCCHC17, ZRANB2, ATAT1, PNMA8B, DBF4B,
VAC14, BAIAP2, NSRP1, EVI5L, MAP7D1, CAND1, BCL9L, PRR20D, TAF7L, SLC13A2, ZFP91, WDR70, TMPRSS11A, FXR1, RABEP1, SRPK1, SRSF5, MIPOL1, USP36, PSMA3, ZNF140, SBK1, MCOLN3, NUDT21, LDHC,
TRIM41, PRP4K, DROSHA, RIPK3, TUBA1B, HNRNPCL1, ADAMTS18, NADK, BMP4, HMGXB4, OTOF, PPIL1, EPB41L1, DDX46, CHD2, NSMCE4A, GHR, PCBP1, MTCL1, ANKRD35, SERPING1, PDCL3, TLE5, EPS8L1, HNRNPM,
RIT1, EIF4B, ELAVL3, SRSF11, EFTUD2, SNRPD1, SDR42E1, DHX8, ZRSR2, FIP1L1, DCAF10, EPB41L4B, RBM23, LRRC34, CHTOP, ARL6IP4, ARPC1B, RPL22, SNRPA, RNPS1, LRRC52, PNISR, ARGLU1, LGMN, CBX5,
SMCHD1, TPD52, BARD1, PRRC2A, ARSG, CPLANE1, FOXN3, HBS1L, EPM2A, RWDD2B, ASL, EGLN2, MACF1, BRD3, YTHDC2, ACTG1, RPL39L, KRAS, CLASRP, GGCX, HNRNPK, LINC00322, NOP16, PPHLN1, DNAH6,
MAP4, MAPRE1, HMGN2, TXN, DAW1, GBF1, ARK2N, FGF12, CCM2, EIF1AY, CARHSP1, ZC3H13, SYCP2, CHUK, SPDEF, NOP2, AKAP13, MIB2, ZSCAN12, INO80B, STON1, MMP23B, EIF3A, RRP1B, KCNN2,
CDK7, BAG3, SLC75A1, PKD1L2, ARHGAP12, PALLD, DDX6, CCDC97, MARCHF10, ZNF529, ELP6, PRR20B, TCEANC2, TMPO, SART1, SPEN, RBM19, AKT1, DDX50, KIF11, ZFC3H1, ZSCAN9, PPM1G, ZNF234, LCE3D,
OBI1, VRK1, RSRP1, FAM90A1, KANK2, APEX1, UPF3B, PHF6, MAST2, NGDN, ENOX2, RSRC1, SRRM1, C1orf35, EFCAB12, AMMECR1L, YWHAB, DDX39B, RSRC2, PNN, SRRM2, ZMYM4, RRM2B, HMCN2, RBBP6,
IRS2, SRSF3, WWP2, ZNF593, SEC23B, PABPC4, TIPE2, YRDC, HOMER3, UBE2E2, FAM43A, MYO1E, NXPE4, SRSF9, NXF1, ZFHX4, MYLIP, S100A4, RC3H1, PRR20E, SRSF8, HNRNPA3, WDR5, ZMAT4, CARD11,
HNRNPL, SEC16B, ABL1, DIDO1, SQSTM1, RBM15B, USP39, CDK12, NAGK, GLRA4, SRXN1, GTPBP4, PPP1R13L, ATG16L1, KRT78, C4orf46, MPP3, LMNA, MKI67, RXFP1, VSTM2L, RNF4, NGLY1, PAK4, MYO18B,
ANK3, DGCR8, H2BC12, NPM2, TRIP12, TDP2, TTN, LCA5, CACNG2, ERCC3, HNRNPC, SIPA1L3, PTBP1, CALCOCO1, RASGRF1, NOM1, TNS3, WDR24, AHCYL1, HECTD1, GTF2E1, MAP3K20, SNURF, PELI1, RBM15,
ISLR, RSL1D1, FBXO24, CCDC86, TRA2B, DHX15, BUD13, SAFB, NSUN5P2, CLK3, LUC7L, CHERP, MRPS6, PRR20C, FOXQ1, TCOF1, CHD1L, COIL, ALPL, GCC2, EED, SRSF1, SRSF12, ECT2, MACO1,
SRSF2, PPIA, ANKFY1, HMGA1, ALKBH3
